# Patau syndrome

Organism: Homo sapiens
Source: DisGeNET, all sources
Class: Disease or Syndrome

Score below 0.1, mostly text-mined (15):
- RUNX1 (RUNX family transcription factor 1)
- FLT3 (fms related receptor tyrosine kinase 3)
- APOE (apolipoprotein E)
- ESD (esterase D)
- FOXO1 (forkhead box O1)
- KIT (KIT proto-oncogene, receptor tyrosine kinase)
- MYB (MYB proto-oncogene, transcription factor)
- PAPPA (pappalysin 1)
- RAD51C (RAD51 paralog C)
- ADAM12 (ADAM metallopeptidase domain 12)
- SPART (spartin)
- CKAP2 (cytoskeleton associated protein 2)
- LGALS13 (galectin 13)
- CHD7 (chromodomain helicase DNA binding protein 7)
- MIR15A (microRNA 15a)

UMLS: C0152095
